Atg8-family conjugating enzyme activity
Canis lupus familiaris, Gene Ontology annotations

Isoenergetic transfer of an Atg8 family modifier from one protein to a phosphatidylethanolamine or phosphatidylserine on a membrane, via the reaction X-Atg8 + Y = Y-Atg8 + X.

Identifier: GO:0141046
Synonyms: APG8 conjugating enzyme activity; Atg8-like conjugating activity
Parent terms: is a ubiquitin-like protein conjugating enzyme activity
Aspect: molecular function
Evidence codes: IBA biological aspect of ancestor; IEA electronic annotation

Genes annotated directly (1):
- ATG3 (autophagy related 3): enables, IBA; IEA
